GO term: thiosulfate-cyanide sulfurtransferase activity
Species: Macaca mulatta
Database: Gene Ontology annotations
Description: Catalysis of the reaction: thiosulfate + hydrogen cyanide = thiocyanate + sulfite + 2 H+.
Identifier: GO:0004792
Parent terms: is a sulfurtransferase activity
Aspect: molecular function
Evidence codes: IBA biological aspect of ancestor; IEA electronic annotation

Genes annotated directly (3):
- MOCS3 (molybdenum cofactor synthesis 3): enables, IBA
- MPST (mercaptopyruvate sulfurtransferase): enables, IEA
- TST (thiosulfate sulfurtransferase): enables, IEA
